Organism: Homo sapiens
Source: Harmonizome dataset GO Biological Process Annotations 2025
Set type: biological process
Association: gene-biological process associations from curated gene annotations
Measurement: association by literature curation

Genes (8):
CITED2 PCID2 TCF21 PITX2 RIPK3 ADAM17 NKX2-5 FADD

Gene list: spleen development
The process whose specific outcome is the progression of the spleen over time, from its formation to the mature structure. The spleen is a large vascular lymphatic organ composed of white and red pulp, involved both in hemopoietic and immune system functions. (Gene Ontology, GO_0048536)
Link: http://amigo.geneontology.org/amigo/term/GO:0048536
